# Choreatic disease

Organism: Homo sapiens
Source: Enrichr library Jensen DISEASES
Set type: genes associated with a disease
Resource: http://diseases.jensenlab.org/

Genes (23):
JPH3, OPA3, IGLON5, AKAP17A, PNKD, FTL, SGCE, TRIP13, NKX2-1, GCH1, PRRT2, ADCY5, DLL1, TBP, ATXN3, VPS13A, DPYSL5, SETX, GYPE, KEL, HTT, APTX, SLC18A2
